IMPG1 (Homo sapiens): relations recorded in curated interaction databases

IMPG1 interacts with LRRK2 (IntAct) [PMID 24687852]; NPM1 (BioGRID) [PMID 23402259]; RARA (BioGRID) [PMID 23402259]; SSX2IP (BioGRID) [PMID 33961781]; STXBP5L (BioGRID) [PMID 25002582]; USP49 (BioGRID) [PMID 33961781].